Organism: Xenopus tropicalis
Source: Gene Ontology annotations
Aspect: cellular component
Evidence codes: IBA biological aspect of ancestor; IEA electronic annotation

Genes annotated directly (1):
- snrpc (small nuclear ribonucleoprotein polypeptide C): part of, IEA

Genes annotated directly: part of, IBA (14):
luc7l2, prpf39, prpf40b, sf3a1, luc7l3, luc7l, sf3a2, u2af2, snrpb, sf3b1, snrpg, prpf40a, prpf39.2, snrnp70

GO term: U2-type prespliceosome
A spliceosomal complex that is formed by association of the 5' splice site with the U1 snRNP, while the branch point sequence is recognized by the U2 snRNP. The prespliceosome includes many proteins in addition to those found in the U1 and U2 snRNPs. Commitment to a given pair of 5' and 3' splice sites occurs at the time of prespliceosome formation.
Identifier: GO:0071004
Synonyms: major prespliceosome
Parent terms: is a U2-type spliceosomal complex; is a prespliceosome
